# progressively decreasing vegetative cell population growth rate

Organism: Schizosaccharomyces pombe
Source: PomBase single-locus phenotype annotations

A cell population phenotype in which vegetative cell population growth is slower than normal, and the population growth rate decreases over successive generations.

Genes whose perturbation gives this phenotype (1):
- dma1 (mitotic spindle checkpoint ubiquitin ligase Dma1): dma1+ (wild_type, Overexpression, Western blot assay) PMID:8978687

Identifier: FYPO:0005393
Synonyms: progressively decreasing cell population growth rate during vegetative growth; progressively reduced vegetative cell population growth rate
Parent terms: is a decreased vegetative cell population growth
